Organism: Rattus norvegicus
Source: Gene Ontology annotations
Aspect: biological process
Evidence codes: IBA biological aspect of ancestor; IEA electronic annotation; IMP mutant phenotype; ISO sequence orthology; ISS sequence or structural similarity; TAS traceable author statement

Genes annotated directly (11):
- C1qa (complement C1q A chain): acts upstream of or within, ISO | involved in, IBA; ISO
- C1qb (complement C1q B chain): involved in, IBA; ISO
- C1qc (complement C1q C chain): involved in, IBA; ISO
- C3 (complement C3): involved in, TAS PMID:16996480; ISS; ISO
- C4a (complement C4A (Rodgers blood group)): involved in, ISS; ISO
- C4b (complement C4B): involved in, ISS; ISO
- C5 (complement C5): involved in, ISS; ISO
- Crp (C-reactive protein): involved in, IMP PMID:16367929
- ENSRNOG00000070986: involved in, IBA
- Igg-2a (gamma-2a immunoglobulin heavy chain): involved in, IBA; IEA
- Igh-6 (immunoglobulin heavy chain 6): involved in, IBA; IEA

Genes annotated directly: involved in, ISO (4):
- C1r (complement C1r)
- C1s (complement C1s)
- C2 (complement C2)
- Cfb (complement factor B)

GO term: complement activation, classical pathway
Any process involved in the activation of any of the steps of the classical pathway of the complement cascade which allows for the direct killing of microbes, the disposal of immune complexes, and the regulation of other immune processes.
Identifier: GO:0006958
Synonyms: complement cascade, classical pathway
Parent terms: is a complement activation; part of humoral immune response mediated by circulating immunoglobulin
